Tuberculosis
Rattus norvegicus, miEAA, KEGG mature

microRNAs (29):
- rno-miR-34a-5p
- rno-miR-21-5p
- rno-miR-15b-5p
- rno-miR-351-3p
- rno-miR-133a-5p
- rno-miR-145-5p
- rno-miR-24-3p
- rno-miR-542-3p
- rno-miR-1-3p
- rno-miR-203a-3p
- rno-miR-29a-3p
- rno-miR-141-3p
- rno-miR-27a-3p
- rno-miR-344b-1-3p
- rno-miR-181a-5p
- rno-miR-350
- rno-miR-30c-5p
- rno-miR-16-5p
- rno-miR-499-5p
- rno-miR-200a-3p
- rno-miR-146a-5p
- rno-miR-133a-3p
- rno-miR-9a-5p
- rno-miR-290
- rno-miR-181c-5p
- rno-let-7a-5p
- rno-miR-181d-3p
- rno-miR-144-3p
- rno-miR-199a-5p
